Organism: Homo sapiens
Source: Probes & Drugs

Targets (11):
- ADRA2A (adrenoceptor alpha 2A): cellular pActivity 5.5
- SLC6A2 (solute carrier family 6 member 2): biochemical pActivity 4.8
- HRH1 (histamine receptor H1): biochemical pActivity 6.47
- HTR2B (5-hydroxytryptamine receptor 2B): cellular pActivity 6.02
- HTR2C (5-hydroxytryptamine receptor 2C): biochemical pActivity 4.54
- SLC6A4 (solute carrier family 6 member 4): biochemical pActivity 4.85
- ADRA1A (adrenoceptor alpha 1A): cellular pActivity 5.47
- HTR2A (5-hydroxytryptamine receptor 2A): cellular pActivity 4.85
- ADRA2B (adrenoceptor alpha 2B): biochemical pActivity 4.54
- KCNH2 (potassium voltage-gated channel subfamily H member 2): biochemical pActivity 5.23
- ADRA2C (adrenoceptor alpha 2C): biochemical pActivity 4.58

Compound: METAPRAMINE
